Organism: Mus musculus
Source: miEAA, NPInter mature

microRNAs (5):
- mmu-miR-136-5p
- mmu-miR-6353
- mmu-miR-96-5p
- mmu-miR-182-5p
- mmu-miR-322-5p

microRNA set: NONMMUG038174
